# GOBP_NETRIN_ACTIVATED_SIGNALING_PATHWAY

Organism: Mus musculus
Source: MSigDB 2026.2.Mm, GO biological process

netrin-activated signaling pathway

Members (9):
Unc5b, Dcc, Unc5a, Unc5cl, Shtn1, Dscam, Tubb3, Unc5d, Unc5c

Exact source: GO:0038007
